GLIS1 (GLIS family zinc finger 1)
Homo sapiens, ChEA3, GTEx co-expression library

Content: the 300 genes whose expression follows the factor's most closely across GTEx samples

Co-expressed genes (300):
PAGE4, ADGRA2, PRAC2, CLEC11A, HOXA13, GLB1L3, CDYL2, TWIST2, ISL1, FZD10-AS1, FGD1, MPP4, AGAP2-AS1, FRMD6, COL7A1, EVX1, SNAI2, IFNE, AR, COL16A1, PRRX2, TMTC3, HOXB13, VAX2, SLC39A6,
LINC02454, LUARIS, MKX, GPR176, STEAP1, COL1A2, PAMR1, PTK7, ZNF702P, DKK1, NT5DC2, GPX8, FBLN1, KLK2, PCOLCE, WNT5A, HS3ST3A1, PIP5KL1, ROBO1, TRANK1, COL6A3, MYOF, TWIST1, STRA6, SLC1A5,
NAB2, COL13A1, TBC1D16, PRKD1, STEAP2, SOCS2-AS1, KLK3, ZNF286B, MMP14, RGS17, CERS5, SKI, RCN1, ACP3, SRGAP2C, MRC2, PRR16, DLK2, HOXC11, SEPTIN11, NFIX, CD109, TSPAN10, SPOCK1, RNF112,
NXPH4, MME, NT5E, LOX, PAPPA, COL1A1, HMGA2, EPHA3, ARSJ, FKBP10, RTL10, CUL4B, FAM66B, SPIN2A, SFXN3, COL27A1, PLCH2, HOXD9, LINC01204, TNPO1-DT, SPON2, RUSC1, LOXL2, APPL2, MFAP2,
PCDH18, GPSM1, COL5A1, OLFML3, P4HA3, DSEL, LINC01085, TPM4, P3H3, LINC01111, HOXC-AS3, COL5A2, LINC00941, STEAP1B, MAP3K12, PRSS12, RPSAP52, ANXA2, CACNA1G-AS1, GATA2, RBFOX2, KLK4, NKX3-1, CCN6, SLC35F4,
FAP, COL6A2, HOXD10, NYNRIN, SSH3, HOXA11-AS, LRFN4, CCDC80, ULBP1, C11orf68, PRRT2, LDLRAD3, LINC00517, ZNF816, RCN3, PLA2G4B, TRAM2, ADAM12, ZMYM4, TGFBI, RIN1, TFAP2E, CEP89, MTBP, ZNF790-AS1,
CPA6, TULP3, P3H4, GOPC, NR2F1, ULBP3, ATG4A, LINC00619, FGF5, INSYN2B, PRAC1, NPDC1, RFX8, CLSTN1, LINC01119, DVL2, KDELR3, KLKP1, GABRE, PTGES, NPR2, FKBP14, PLK5, TMEM200B, FGF17,
PCDHGA11, UNC5B, PRR35, LINC02054, MIR221, SP8, CADM3, FBXO17, PSG1, HOXD13, LINC01117, GSAP, TSPAN5, BARHL2, MTCL2, CD276, PODNL1, FOXC2-AS1, EXOC6, RCAN3, ZNF528, DUSP22, CTHRC1, BBS7, RAC3,
OSR2, KCNK9, NREP, MYOSLID, DIRC1, NBL1, EXT2, SHF, PRIM2, GREM1, CACNA1A, HOXD12, GRM4, SLC30A4, CROCCP3, LGALS1, OR7E12P, ZNF469, TMEM145, UNCX, TMEM178A, ACAP3, ZNF732, SOCS5, RUNX1T1,
LINC02171, ZNF286A, RECK, PIAS3, FAT2, HTR7P1, GARNL3, STRC, CNPY1, TRIM3, SLC25A20, BMPER, NLGN2, FAM156B, TLX3, CCNG2, EVA1B, SRRM3, CMKLR2, SOS2, TXNDC16, REV3L, LINC02693, CLVS2, CAMKK2,
SOX12, KCNC1, WNT5B, SLC6A15, STARD4-AS1, ITGA9-AS1, CACNA1G, MIR199A2, ZIC4, AXL, VGLL3, SRRM4, CCDC175, HOXA10-AS, COL6A1, ACP7, AJUBA, PPFIA4, GABRD, FBN1, XG, B3GNT4, PSG5, TSPAN9, SRGAP2B,
TNFRSF25, LINC00304, SELENOK, PTX3, KCNAB3, AMD1, MOSMO, SLC6A7, CDIPT, PAXIP1, TSSC2, ZIC5, RBFOX3, CKMT1B, TTYH3, SURF1, ZNF532, SYNGR1, TMEM237, ADAM11, TRIM11, FJX1, PCDHGB4, MIR124-1HG, MDGA1
